negative regulation of mitochondrial fusion
Homo sapiens, Harmonizome dataset GO Biological Process Annotations 2023

Any process that decreases the frequency, rate or extent of merging of two or more mitochondria within a cell to form a single compartment. (Gene Ontology, GO_0010637)

Link: http://amigo.geneontology.org/amigo/term/GO_0010637
Set type: biological process
Association: gene-biological process associations from curated gene annotations
Measurement: association by literature curation

Genes (8):
HUWE1, BNIP3, MUL1, OMA1, PRKN, SLC18A1, ADCK1, TFRC
